# chaperone-mediated autophagy

Organism: Homo sapiens
Source: miEAA, miRPathDB GO Biological process mature

microRNAs (1):
hsa-miR-497-5p
